GeneRIF Biological Term Annotations
Organism: Homo sapiens
Source: Harmonizome
Statements describing functions of genes distilled from biomedical publications

foliaceusigg: DSG1, DSG3
antogonizes: DNM1L, FIS1
nicotineactivated: CAPN1, CAPN2, PRKCI
unpel: TRIM21, USP4
exclusiveness: FBXW7, MIR34A, MYD88, TP53
antigenome: RIGI, POLR2A
hsj1a: DNAJB2, RHO, SOD1
astaxanthin: CXCL8, DDR1, MMP1, PTGS2, RPS6KA5, TNNT2
cmpsialic: GNE, SLC35A1
ptau181p: APP, MAPT
hsp27b1: CTNNB1, HSPB1
p53rfp: CDKN1A, RNF144B
sept4sept11: RTKN, SEPTIN11, SEPTIN4, SEPTIN9
aos1: KPNA1, KPNB1, SAE1, UBA2
cisinhibition: JAG1, NOTCH1
ifngammar1: IFNGR1, IFNGR2, IL18R1, IL4R, TRAF6
hebei: MMP13, NAT2, PAH, XPC
vcap: AR, CYP17A1, ERG, FOXA1, KLK3, TMPRSS2
ccl14a1274: CCR1, CCR5
lymphomononuclear: CDKN1A, OSM
nr3: GRIN1, GRIN3A
tnfalphab2m: TGFB1, TNF
chromosomenegative: BCR, JAK2, PDGFRB, VEGFA
t1514c: TBX21, USF1
g801a: CCL5, CXCL12
bclxlbim: BCL2L1, BCL2L11, MCL1
rs1076560: CHRNA5, DRD2
cph: CUL7, CUL9, TP53
ah1n1: CCL2, CXCL10, RIGI, SOCS1, VEGFA
cox1b1: PTGS1, PTGS2
